# holoprosencephaly 11

Organism: Xenopus laevis
Source: Alliance of Genome Resources disease annotations
Evidence codes: IEA electronic annotation

A holoprosencephaly that has material basis in heterozygous mutation in the CDON gene on chromosome 11q24.

Associated genes (2):
- cdon.L (cell adhesion associated, oncogene regulated L homeolog): implicated via orthology, IEA based on CDON (Hsa)
- cdon.S (cell adhesion associated, oncogene regulated S homeolog): implicated via orthology, IEA based on CDON (Hsa)

Identifier: DOID:0110877
Synonyms: CDON-RELATED CONDITION; HPE11
Parent terms: is a autosomal dominant disease; is a holoprosencephaly
